Organism: Xenopus laevis
Source: Gene Ontology annotations
Aspect: molecular function
Evidence codes: IEA electronic annotation; ISS sequence or structural similarity

Genes annotated directly (1):
- dnajc10.S (DnaJ heat shock protein family (Hsp40) member C10 S homeolog): enables, ISS

Genes annotated directly: enables, IEA (4):
- ifi30.S (interferon, gamma-inducible protein 30 S homeolog)
- msrb2.L (methionine sulfoxide reductase B2 L homeolog)
- ifi30.L (interferon, gamma-inducible protein 30 L homeolog)
- msrb2.S (methionine sulfoxide reductase B2 S homeolog)

Further genes annotated to more specific terms (5):
msra.2.L, msra.L, msrb1.L, txndc12.L, txndc12.S

GO term: oxidoreductase activity, acting on a sulfur group of donors, disulfide as acceptor
Catalysis of an oxidation-reduction (redox) reaction in which a sulfur-containing group acts as a hydrogen or electron donor and reduces disulfide.
Identifier: GO:0016671
Synonyms: oxidoreductase activity, acting on sulphur group of donors, disulphide as acceptor
Parent terms: is a oxidoreductase activity, acting on a sulfur group of donors
Child terms with annotated genes: peptide-methionine (S)-S-oxide reductase activity (2); protein-disulfide reductase (glutathione) activity (3); peptide-methionine (R)-S-oxide reductase activity (3); L-methionine (R)-S-oxide reductase activity (3)
